# NuRD complex (GO:0016581)

Organism: Homo sapiens
Source: miEAA, GO Annotations indirect mature

microRNAs (598):
hsa-let-7a-5p, hsa-let-7b-5p, hsa-let-7c-5p, hsa-let-7d-5p, hsa-let-7e-5p, hsa-let-7f-5p, hsa-let-7g-5p, hsa-let-7i-5p, hsa-miR-1-3p, hsa-miR-103a-2-5p, hsa-miR-103a-3p, hsa-miR-106b-5p, hsa-miR-107, hsa-miR-10a-5p, hsa-miR-10b-5p, hsa-miR-1183, hsa-miR-1184, hsa-miR-1185-5p, hsa-miR-1193, hsa-miR-1199-5p, hsa-miR-1202, hsa-miR-1205, hsa-miR-1224-3p, hsa-miR-1226-3p, hsa-miR-1226-5p,
hsa-miR-1228-3p, hsa-miR-1229-3p, hsa-miR-1237-3p, hsa-miR-124-3p, hsa-miR-1248, hsa-miR-1249-5p, hsa-miR-1253, hsa-miR-1255a, hsa-miR-1255b-2-3p, hsa-miR-1255b-5p, hsa-miR-1256, hsa-miR-125a-3p, hsa-miR-125a-5p, hsa-miR-125b-2-3p, hsa-miR-125b-5p, hsa-miR-126-5p, hsa-miR-1260a, hsa-miR-1260b, hsa-miR-1262, hsa-miR-1266-3p, hsa-miR-1267, hsa-miR-1273h-5p, hsa-miR-1275, hsa-miR-1276, hsa-miR-128-3p,
hsa-miR-1284, hsa-miR-1288-5p, hsa-miR-129-5p, hsa-miR-1296-5p, hsa-miR-1297, hsa-miR-1304-3p, hsa-miR-1304-5p, hsa-miR-1305, hsa-miR-130a-3p, hsa-miR-130b-3p, hsa-miR-1322, hsa-miR-1323, hsa-miR-1343-3p, hsa-miR-136-5p, hsa-miR-138-1-3p, hsa-miR-141-5p, hsa-miR-143-3p, hsa-miR-145-5p, hsa-miR-146a-5p, hsa-miR-1470, hsa-miR-147b-3p, hsa-miR-148a-3p, hsa-miR-148b-3p, hsa-miR-149-5p, hsa-miR-150-5p,
hsa-miR-152-3p, hsa-miR-153-5p, hsa-miR-15a-5p, hsa-miR-15b-5p, hsa-miR-16-2-3p, hsa-miR-16-5p, hsa-miR-17-3p, hsa-miR-17-5p, hsa-miR-181a-5p, hsa-miR-1825, hsa-miR-183-5p, hsa-miR-186-5p, hsa-miR-188-3p, hsa-miR-18a-3p, hsa-miR-18a-5p, hsa-miR-18b-5p, hsa-miR-1908-5p, hsa-miR-1913, hsa-miR-1914-3p, hsa-miR-1914-5p, hsa-miR-1915-3p, hsa-miR-193a-5p, hsa-miR-193b-3p, hsa-miR-195-3p, hsa-miR-195-5p,
hsa-miR-197-3p, hsa-miR-199a-5p, hsa-miR-199b-5p, hsa-miR-19a-3p, hsa-miR-19b-3p, hsa-miR-202-3p, hsa-miR-202-5p, hsa-miR-203b-3p, hsa-miR-204-3p, hsa-miR-204-5p, hsa-miR-205-3p, hsa-miR-205-5p, hsa-miR-20a-5p, hsa-miR-20b-5p, hsa-miR-21-5p, hsa-miR-210-5p, hsa-miR-211-3p, hsa-miR-211-5p, hsa-miR-2110, hsa-miR-2114-3p, hsa-miR-2116-3p, hsa-miR-216a-3p, hsa-miR-216a-5p, hsa-miR-216b-5p, hsa-miR-22-3p,
hsa-miR-221-3p, hsa-miR-221-5p, hsa-miR-222-3p, hsa-miR-224-5p, hsa-miR-2276-5p, hsa-miR-2355-3p, hsa-miR-2392, hsa-miR-23a-5p, hsa-miR-23b-5p, hsa-miR-24-3p, hsa-miR-2467-5p, hsa-miR-25-3p, hsa-miR-26a-5p, hsa-miR-26b-5p, hsa-miR-296-3p, hsa-miR-29a-5p, hsa-miR-29b-2-5p, hsa-miR-301a-3p, hsa-miR-301b-3p, hsa-miR-302a-3p, hsa-miR-3065-5p, hsa-miR-30a-3p, hsa-miR-30a-5p, hsa-miR-30b-3p, hsa-miR-30b-5p,
hsa-miR-30c-1-3p, hsa-miR-30c-2-3p, hsa-miR-30c-5p, hsa-miR-30d-3p, hsa-miR-30e-3p, hsa-miR-3119, hsa-miR-3120-3p, hsa-miR-3120-5p, hsa-miR-3122, hsa-miR-3124-3p, hsa-miR-3140-3p, hsa-miR-3141, hsa-miR-3148, hsa-miR-3151-5p, hsa-miR-3152-5p, hsa-miR-3153, hsa-miR-3154, hsa-miR-3156-3p, hsa-miR-3158-3p, hsa-miR-3158-5p, hsa-miR-3162-3p, hsa-miR-3163, hsa-miR-3173-3p, hsa-miR-3180, hsa-miR-3180-3p,
hsa-miR-3184-5p, hsa-miR-3187-3p, hsa-miR-3188, hsa-miR-3191-5p, hsa-miR-3194-3p, hsa-miR-3196, hsa-miR-32-5p, hsa-miR-320a-3p, hsa-miR-323a-5p, hsa-miR-324-3p, hsa-miR-324-5p, hsa-miR-329-5p, hsa-miR-330-3p, hsa-miR-331-3p, hsa-miR-331-5p, hsa-miR-335-3p, hsa-miR-335-5p, hsa-miR-337-3p, hsa-miR-338-5p, hsa-miR-339-5p, hsa-miR-342-3p, hsa-miR-346, hsa-miR-34a-5p, hsa-miR-3529-3p, hsa-miR-3605-5p,
hsa-miR-361-3p, hsa-miR-3611, hsa-miR-3612, hsa-miR-3616-3p, hsa-miR-363-3p, hsa-miR-365a-3p, hsa-miR-3663-5p, hsa-miR-3665, hsa-miR-3666, hsa-miR-3667-3p, hsa-miR-367-3p, hsa-miR-367-5p, hsa-miR-3671, hsa-miR-3672, hsa-miR-3679-5p, hsa-miR-3681-3p, hsa-miR-3686, hsa-miR-3689a-3p, hsa-miR-3689b-3p, hsa-miR-3689c, hsa-miR-3689d, hsa-miR-3692-3p, hsa-miR-370-5p, hsa-miR-373-3p, hsa-miR-375-3p,
hsa-miR-378a-5p, hsa-miR-383-3p, hsa-miR-3908, hsa-miR-3909, hsa-miR-3913-5p, hsa-miR-3915, hsa-miR-3924, hsa-miR-3925-3p, hsa-miR-3928-3p, hsa-miR-3934-3p, hsa-miR-3942-5p, hsa-miR-3972, hsa-miR-3975, hsa-miR-421, hsa-miR-423-3p, hsa-miR-423-5p, hsa-miR-424-5p, hsa-miR-4252, hsa-miR-4261, hsa-miR-4271, hsa-miR-4278, hsa-miR-4284, hsa-miR-4287, hsa-miR-4288, hsa-miR-429,
hsa-miR-4293, hsa-miR-4294, hsa-miR-4295, hsa-miR-4305, hsa-miR-431-5p, hsa-miR-4311, hsa-miR-4319, hsa-miR-4328, hsa-miR-4421, hsa-miR-4422, hsa-miR-4423-5p, hsa-miR-4435, hsa-miR-4436a, hsa-miR-4436b-5p, hsa-miR-4443, hsa-miR-4446-3p, hsa-miR-4446-5p, hsa-miR-4447, hsa-miR-4455, hsa-miR-4458, hsa-miR-4463, hsa-miR-4464, hsa-miR-4465, hsa-miR-4466, hsa-miR-4468,
hsa-miR-4469, hsa-miR-4471, hsa-miR-4472, hsa-miR-4476, hsa-miR-4481, hsa-miR-449a, hsa-miR-449b-5p, hsa-miR-4500, hsa-miR-4504, hsa-miR-450a-1-3p, hsa-miR-4510, hsa-miR-451b, hsa-miR-4525, hsa-miR-4528, hsa-miR-4533, hsa-miR-454-3p, hsa-miR-455-3p, hsa-miR-4635, hsa-miR-4639-3p, hsa-miR-4640-5p, hsa-miR-4646-3p, hsa-miR-4646-5p, hsa-miR-4648, hsa-miR-4659a-3p, hsa-miR-4659b-3p,
hsa-miR-4662a-5p, hsa-miR-4665-5p, hsa-miR-4667-3p, hsa-miR-4668-5p, hsa-miR-4670-3p, hsa-miR-4675, hsa-miR-4678, hsa-miR-4680-5p, hsa-miR-4681, hsa-miR-4685-3p, hsa-miR-4687-5p, hsa-miR-4688, hsa-miR-4695-5p, hsa-miR-4700-3p, hsa-miR-4701-3p, hsa-miR-4701-5p, hsa-miR-4703-5p, hsa-miR-4706, hsa-miR-4708-5p, hsa-miR-4710, hsa-miR-4713-5p, hsa-miR-4721, hsa-miR-4723-5p, hsa-miR-4725-3p, hsa-miR-4726-3p,
hsa-miR-4726-5p, hsa-miR-4729, hsa-miR-4731-3p, hsa-miR-4735-3p, hsa-miR-4741, hsa-miR-4742-3p, hsa-miR-4745-5p, hsa-miR-4746-3p, hsa-miR-4748, hsa-miR-4749-3p, hsa-miR-4749-5p, hsa-miR-4753-3p, hsa-miR-4755-3p, hsa-miR-4755-5p, hsa-miR-4760-3p, hsa-miR-4762-5p, hsa-miR-4766-3p, hsa-miR-4768-3p, hsa-miR-4768-5p, hsa-miR-4770, hsa-miR-4772-3p, hsa-miR-4774-5p, hsa-miR-4777-5p, hsa-miR-4778-5p, hsa-miR-4779,
hsa-miR-4787-5p, hsa-miR-4789-5p, hsa-miR-4793-3p, hsa-miR-4795-3p, hsa-miR-4799-5p, hsa-miR-4801, hsa-miR-4802-5p, hsa-miR-483-3p, hsa-miR-484, hsa-miR-485-5p, hsa-miR-486-3p, hsa-miR-491-3p, hsa-miR-491-5p, hsa-miR-495-3p, hsa-miR-497-3p, hsa-miR-497-5p, hsa-miR-4999-3p, hsa-miR-5000-3p, hsa-miR-5001-3p, hsa-miR-5006-3p, hsa-miR-5006-5p, hsa-miR-5009-3p, hsa-miR-500a-5p, hsa-miR-5010-5p, hsa-miR-504-5p,
hsa-miR-505-3p, hsa-miR-505-5p, hsa-miR-508-5p, hsa-miR-5088-3p, hsa-miR-5088-5p, hsa-miR-5092, hsa-miR-513b-5p, hsa-miR-5187-5p, hsa-miR-5189-3p, hsa-miR-518d-5p, hsa-miR-518e-3p, hsa-miR-518e-5p, hsa-miR-518f-5p, hsa-miR-5194, hsa-miR-519a-5p, hsa-miR-519b-5p, hsa-miR-519c-5p, hsa-miR-519d-3p, hsa-miR-520c-5p, hsa-miR-520d-5p, hsa-miR-520h, hsa-miR-522-5p, hsa-miR-523-5p, hsa-miR-524-5p, hsa-miR-526a-5p,
hsa-miR-532-3p, hsa-miR-543, hsa-miR-548a-3p, hsa-miR-548aa, hsa-miR-548ag, hsa-miR-548ai, hsa-miR-548ap-3p, hsa-miR-548as-3p, hsa-miR-548at-3p, hsa-miR-548ay-3p, hsa-miR-548ba, hsa-miR-548c-3p, hsa-miR-548o-3p, hsa-miR-548s, hsa-miR-548t-3p, hsa-miR-5581-3p, hsa-miR-5586-3p, hsa-miR-5589-5p, hsa-miR-559, hsa-miR-5681a, hsa-miR-5681b, hsa-miR-5690, hsa-miR-5691, hsa-miR-5693, hsa-miR-5696,
hsa-miR-5698, hsa-miR-5699-3p, hsa-miR-570-3p, hsa-miR-570-5p, hsa-miR-574-5p, hsa-miR-579-3p, hsa-miR-580-3p, hsa-miR-583, hsa-miR-588, hsa-miR-589-3p, hsa-miR-590-3p, hsa-miR-592, hsa-miR-603, hsa-miR-6069, hsa-miR-607, hsa-miR-6075, hsa-miR-6088, hsa-miR-609, hsa-miR-6124, hsa-miR-6127, hsa-miR-6129, hsa-miR-6130, hsa-miR-6131, hsa-miR-6133, hsa-miR-6134,
hsa-miR-615-3p, hsa-miR-618, hsa-miR-623, hsa-miR-625-3p, hsa-miR-625-5p, hsa-miR-626, hsa-miR-632, hsa-miR-640, hsa-miR-642a-5p, hsa-miR-646, hsa-miR-6499-3p, hsa-miR-650, hsa-miR-6501-5p, hsa-miR-6502-3p, hsa-miR-6509-3p, hsa-miR-6512-3p, hsa-miR-6513-5p, hsa-miR-652-3p, hsa-miR-657, hsa-miR-659-3p, hsa-miR-661, hsa-miR-663a, hsa-miR-664b-3p, hsa-miR-671-5p, hsa-miR-6720-5p,
hsa-miR-6722-5p, hsa-miR-6728-3p, hsa-miR-6730-5p, hsa-miR-6731-5p, hsa-miR-6733-5p, hsa-miR-6734-3p, hsa-miR-6734-5p, hsa-miR-6736-3p, hsa-miR-6736-5p, hsa-miR-6738-5p, hsa-miR-6739-5p, hsa-miR-6742-3p, hsa-miR-6743-5p, hsa-miR-6746-3p, hsa-miR-6748-3p, hsa-miR-6749-3p, hsa-miR-675-5p, hsa-miR-6751-3p, hsa-miR-6753-5p, hsa-miR-6758-3p, hsa-miR-6759-3p, hsa-miR-6762-5p, hsa-miR-6764-5p, hsa-miR-6765-5p, hsa-miR-6767-3p,
hsa-miR-6770-5p, hsa-miR-6772-5p, hsa-miR-6776-5p, hsa-miR-6778-3p, hsa-miR-6779-5p, hsa-miR-6780a-5p, hsa-miR-6780b-5p, hsa-miR-6782-5p, hsa-miR-6783-3p, hsa-miR-6783-5p, hsa-miR-6787-3p, hsa-miR-6787-5p, hsa-miR-6788-5p, hsa-miR-6789-5p, hsa-miR-6791-3p, hsa-miR-6792-3p, hsa-miR-6795-3p, hsa-miR-6797-5p, hsa-miR-6799-5p, hsa-miR-6801-5p, hsa-miR-6805-3p, hsa-miR-6809-3p, hsa-miR-6811-3p, hsa-miR-6816-5p, hsa-miR-6817-3p,
hsa-miR-6823-3p, hsa-miR-6824-5p, hsa-miR-6825-5p, hsa-miR-6826-3p, hsa-miR-6827-5p, hsa-miR-6829-3p, hsa-miR-6832-3p, hsa-miR-6833-3p, hsa-miR-6836-3p, hsa-miR-6838-5p, hsa-miR-6840-3p, hsa-miR-6845-3p, hsa-miR-6845-5p, hsa-miR-6849-3p, hsa-miR-6851-5p, hsa-miR-6852-3p, hsa-miR-6864-3p, hsa-miR-6865-3p, hsa-miR-6867-3p, hsa-miR-6867-5p, hsa-miR-6868-3p, hsa-miR-6870-5p, hsa-miR-6872-3p, hsa-miR-6873-3p, hsa-miR-6875-3p,
hsa-miR-6876-3p, hsa-miR-6876-5p, hsa-miR-6878-5p, hsa-miR-6880-5p, hsa-miR-6884-5p, hsa-miR-6887-3p, hsa-miR-6888-5p, hsa-miR-6890-3p, hsa-miR-6891-5p, hsa-miR-6892-3p, hsa-miR-7-5p, hsa-miR-7106-5p, hsa-miR-7110-3p, hsa-miR-7111-5p, hsa-miR-7113-3p, hsa-miR-7151-5p, hsa-miR-7158-3p, hsa-miR-744-3p, hsa-miR-744-5p, hsa-miR-760, hsa-miR-765, hsa-miR-766-3p, hsa-miR-766-5p, hsa-miR-767-3p, hsa-miR-7703,
hsa-miR-7706, hsa-miR-7847-3p, hsa-miR-7977, hsa-miR-8055, hsa-miR-8059, hsa-miR-8062, hsa-miR-8069, hsa-miR-8070, hsa-miR-8085, hsa-miR-8485, hsa-miR-873-3p, hsa-miR-874-3p, hsa-miR-875-3p, hsa-miR-877-3p, hsa-miR-887-5p, hsa-miR-891b, hsa-miR-924, hsa-miR-92a-2-5p, hsa-miR-92a-3p, hsa-miR-92b-3p, hsa-miR-92b-5p, hsa-miR-93-5p, hsa-miR-98-5p
